Organism: Candida parapsilosis CDC317
Source: Gene Ontology annotations
Aspect: cellular component
Evidence codes: IEA electronic annotation

Genes annotated directly: located in, IEA (9):
- VPS22 (ESCRT-II subunit protein)
- SEC4 (Rab family GTPase)
- CPAR2_204760 (uncharacterized protein)
- CPAR2_214070 (dynein light chain)
- SEC2 (guanine nucleotide exchange factor)
- CDC5 (polo kinase)
- CPAR2_202320 (centrin)
- NUF2 (kinetochore-associated Ndc80 complex subunit)
- CMD1 (calmodulin)

GO term: meiotic spindle pole body
The microtubule organizing center that forms as part of the meiotic cell cycle; functionally homologous to the animal cell centrosome.
Identifier: GO:0035974
Parent terms: is a spindle pole body
